Set: PMC12464728-HSR2-8-e71283-s008.pdf-383-TSHZ2_TSHZ2
Species: Homo sapiens
Database: Harmonizome dataset Rummagene Transcription Factor Associations 2026
Study: PMC12464728
Set type: transcription factor
Association: gene-transcription factor associations from automated text-mining of biomedical literature
Measurement: association by text-mining

Genes (32):
- ZNF761 (zinc finger protein 761)
- CENPB (centromere protein B)
- TIGD4 (tigger transposable element derived 4)
- L3MBTL3 (L3MBTL histone methyl-lysine binding protein 3)
- ZBED6 (zinc finger BED-type containing 6)
- NR2E1 (nuclear receptor subfamily 2 group E member 1)
- ZNF853 (zinc finger protein 853)
- TOPORS (TOP1 binding arginine/serine rich protein, E3 ubiquitin ligase)
- MYPOP (Myb related transcription factor, partner of profilin)
- ZNF322 (zinc finger protein 322)
- KCNIP3 (potassium voltage-gated channel interacting protein 3)
- ZNF488 (zinc finger protein 488)
- CC2D1A (coiled-coil and C2 domain containing 1A)
- NACC2 (NACC family member 2)
- MSANTD3 (Myb/SANT DNA binding domain containing 3)
- ZBED3 (zinc finger BED-type containing 3)
- ZNF814 (zinc finger protein 814)
- TBX18 (T-box transcription factor 18)
- SKI (SKI proto-oncogene)
- FOXS1 (forkhead box S1)
- ZSCAN9 (zinc finger and SCAN domain containing 9)
- ZNF883 (zinc finger protein 883)
- ZNF670 (zinc finger protein 670)
- ZNF624 (zinc finger protein 624)
- AEBP1 (AE binding protein 1)
- DPRX (divergent-paired related homeobox)
- FEZF2 (FEZ family zinc finger 2)
- ZNF616 (zinc finger protein 616)
- ZBTB8A (zinc finger and BTB domain containing 8A)
- TGIF2LY (TGFB induced factor homeobox 2 like Y-linked)
- OLIG1 (oligodendrocyte transcription factor 1)
- IRX6 (iroquois homeobox 6)
